# signal sequence receptor activity

Organism: Escherichia coli K-12
Source: Gene Ontology annotations
Aspect: molecular function
Evidence codes: IBA biological aspect of ancestor; IDA direct assay; IEA electronic annotation; IPI physical interaction

Binding to a signal sequence, a short stretch of amino acids found in a protein that acts as a signal for its proper localization in the cell.

Genes annotated directly (4):
- hyaE (putative HyaA chaperone): enables, IPI with hyaA PMID:12914940
- dmsD (redox enzyme maturation protein DmsD): enables, IEA
- secY (Sec translocon subunit SecY): enables, IDA PMID:15476412; IBA
- napD (NapA signal peptide-binding chaperone NapD): enables, IPI with napA PMID:17901208; IEA

Identifier: GO:0005048
Parent terms: is a molecular_function
